Organism: Homo sapiens
Source: TISSUES (Jensen lab), knowledge channel; confidence from 1 to 5
Aspect: BrendaTissueOBO

Genes annotated directly: confidence 4, UniProtKB-RC (5):
- BPIFA1 (BPI fold containing family A member 1)
- DHRS9 (dehydrogenase/reductase 9)
- DNAH7 (dynein axonemal heavy chain 7)
- MUC5AC (mucin 5AC, oligomeric mucus/gel-forming)
- MUC5B (mucin 5B, oligomeric mucus/gel-forming)

Term: tracheobronchial epithelium
Epithelium pertaining to the trachea and bronchi.
Identifier: BTO:0002925
Parent terms: is a respiratory epithelium
